Organism: Drosophila melanogaster
Source: Alliance of Genome Resources disease annotations
Evidence codes: IEA electronic annotation

Associated genes (1):
- Rrp40 (Ribosomal RNA processing 40): implicated, CEA (P{TRiP.HMJ23923}unspecified) PMID:32645003; CEA (TI{TI}Rrp40<G11A>) PMID:32645003; CEA (TI{TI}Rrp40<D87A>) PMID:32645003; 1 more | implicated via orthology, IEA based on EXOSC3 (Hsa), RRP40 (Sce), exosc3 (Dre)

Disease: pontocerebellar hypoplasia type 1B
A severe pontocerebellar hypoplasia that is characterized by hypotonia, progressive microcephaly and developmental delay, has material basis in autosomal recessive inheritance of mutation in the EXOSC3 gene.
Identifier: DOID:0060266
Synonyms: EXOSC3-RELATED CONDITION; PCH1B
Parent terms: is a autosomal recessive disease; is a pontocerebellar hypoplasia type 1
